Compound: PD229240
Species: Homo sapiens
Database: Probes & Drugs

Targets (5):
- ALOX5 (arachidonate 5-lipoxygenase): cellular pActivity 4.7
- KMT2A (lysine methyltransferase 2A): biochemical pActivity 4.55
- MEN1 (menin 1): biochemical pActivity 4.55
- NPC1 (NPC intracellular cholesterol transporter 1): biochemical pActivity 5.5
- RORC (RAR related orphan receptor C): biochemical pActivity 4.9
